Organism: Danio rerio
Source: ZFIN single-gene phenotypes, by affected structure or process
Aspect: biological process

Genes whose perturbation gives this phenotype (1):
- marcksa (myristoylated alanine-rich protein kinase C substrate a): (disrupted) WT + MO1-marcksa ZDB-PUB-110803-56

Phenotype: respiratory system development
The progression of the respiratory system over time from its formation to its mature structure. The respiratory system carries out respiratory gaseous exchange.
Identifier: GO:0060541
Parent terms: is a system development; is a animal gross anatomical part developmental process
